Organism: Homo sapiens
Source: DISEASES (Jensen lab), knowledge channel; confidence from 1 to 5

Genes annotated directly: confidence 5, MedlinePlus (27):
- RMRP (RNA component of mitochondrial RNA processing endoribonuclease)
- SHOX (SHOX homeobox)
- POP1 (POP1 ribonuclease P/MRP subunit)
- FGFR3 (fibroblast growth factor receptor 3)
- COL11A2 (collagen type XI alpha 2 chain)
- MATN3 (matrilin 3)
- SLC26A2 (solute carrier family 26 member 2)
- FBN1 (fibrillin 1)
- SMARCAL1 (SNF2 related chromatin remodeling annealing helicase 1)
- TRIP11 (thyroid hormone receptor interactor 11)
- TRPV4 (transient receptor potential cation channel subfamily V member 4)
- COMP (cartilage oligomeric matrix protein)
- SFRP4 (secreted frizzled related protein 4)
- CHST3 (carbohydrate sulfotransferase 3)
- SOX9 (SRY-box transcription factor 9)
- COL9A1 (collagen type IX alpha 1 chain)
- TRAPPC2 (trafficking protein particle complex subunit 2)
- COL2A1 (collagen type II alpha 1 chain)
- FLNB (filamin B)
- PCNT (pericentrin)
- COL11A1 (collagen type XI alpha 1 chain)
- FGFR1 (fibroblast growth factor receptor 1)
- ABCC9 (ATP binding cassette subfamily C member 9)
- CCN6 (cellular communication network factor 6)
- COL9A3 (collagen type IX alpha 3 chain)
- RUNX2 (RUNX family transcription factor 2)
- COL9A2 (collagen type IX alpha 2 chain)

Genes annotated directly: confidence 5, MedlinePlus | confidence 4, UniProtKB-KW (18):
ANO5, BMP1, COL1A1, COL1A2, CREB3L1, CRTAP, FKBP10, IFITM5, MBTPS2, P3H1, PPIB, SERPINF1, SERPINH1, SP7, SPARC, TENT5A, TMEM38B, WNT1

Genes annotated directly: confidence 4, UniProtKB-KW (9):
- PLOD2 (procollagen-lysine,2-oxoglutarate 5-dioxygenase 2)
- CCDC134 (coiled-coil domain containing 134)
- P4HB (prolyl 4-hydroxylase subunit beta)
- SEC24D (SEC24 homolog D, COPII component)
- PHLDB1 (pleckstrin homology like domain family B member 1)
- MESD (mesoderm development LRP chaperone)
- LRP5 (LDL receptor related protein 5)
- SPG7 (SPG7 matrix AAA peptidase subunit, paraplegin)
- KDELR2 (KDEL endoplasmic reticulum protein retention receptor 2)

Term: ICD10:Q789
